Organism: Homo sapiens
Source: Harmonizome dataset HPO Gene-Disease Associations
Set type: phenotype
Association: gene-phenotype associations by mapping disease genes to disease phenotypes
Measurement: association by data aggregation

Genes (28):
- LMNA (lamin A/C)
- ADAMTS2 (ADAM metallopeptidase with thrombospondin type 1 motif 2)
- PLOD1 (procollagen-lysine,2-oxoglutarate 5-dioxygenase 1)
- DHCR7 (7-dehydrocholesterol reductase)
- XIST (X inactive specific transcript)
- KLHL41 (kelch like family member 41)
- THPO (thrombopoietin)
- HOXA13 (homeobox A13)
- MKS1 (MKS transition zone complex subunit 1)
- MPL (MPL proto-oncogene, thrombopoietin receptor)
- COL5A1 (collagen type V alpha 1 chain)
- COL1A2 (collagen type I alpha 2 chain)
- CRTAP (cartilage associated protein)
- PEX1 (peroxisomal biogenesis factor 1)
- MYH3 (myosin heavy chain 3)
- COL5A2 (collagen type V alpha 2 chain)
- FGB (fibrinogen beta chain)
- JAK2 (Janus kinase 2)
- ORC1 (origin recognition complex subunit 1)
- MGP (matrix Gla protein)
- ZMPSTE24 (zinc metallopeptidase STE24)
- SERPINH1 (serpin family H member 1)
- FGA (fibrinogen alpha chain)
- COL1A1 (collagen type I alpha 1 chain)
- SLC26A2 (solute carrier family 26 member 2)
- FGG (fibrinogen gamma chain)
- SYCP3 (synaptonemal complex protein 3)
- HTR1A (5-hydroxytryptamine receptor 1A)

Gene list: abnormal delivery
An abnormality of the birth process. (Human Phenotype Ontology, HP_0001787)
Link: http://compbio.charite.de/hpoweb/showterm?id=HP:0001787
